ABCD2
Homo sapiens, Harmonizome dataset Pathway Commons Protein-Protein Interactions

ATP-binding cassette, sub-family D (ALD), member 2. The protein encoded by this gene is a member of the superfamily of ATP-binding cassette (ABC) transporters. ABC proteins transport various molecules across extra- and intra-cellular membranes. ABC genes are divided into seven distinct subfamilies (ABC1, MDR/TAP, MRP, ALD, OABP, GCN20, White). This protein is a member of the ALD subfamily, which is involved in peroxisomal import of fatty acids and/or fatty acyl-CoAs in the organelle. All known peroxisomal ABC transporters are half transporters which require a partner half transporter molecule to form a functional homodimeric or heterodimeric transporter. The function of this peroxisomal membrane protein is unknown; however this protein is speculated to function as a dimerization partner of ABCD1 and/or other peroxisomal ABC transporters. Mutations in this gene have been observed in patients with adrenoleukodystrophy, a severe demyelinating disease. This gene has been identified as a candidate for a modifier gene, accounting for the extreme variation among adrenoleukodystrophy phenotypes. This gene is also a candidate for a complement group of Zellweger syndrome, a genetically heterogeneous disorder of peroxisomal biogenesis. [provided by RefSeq, Jul 2008] (NCBI Entrez Gene Database, 225)

Link: http://www.ncbi.nlm.nih.gov/gene/225
Set type: interacting protein
Association: protein-protein associations from low-throughput or high-throughput protein-protein interaction data
Measurement: association by data aggregation

Genes (5):
ABCD1 ABCD3 UBC PEX3 PEX19
